Organism: Homo sapiens
Source: miEAA, miRTarBase mature

microRNAs (28):
- hsa-miR-876-5p
- hsa-miR-6748-5p
- hsa-miR-6839-3p
- hsa-miR-1282
- hsa-miR-4743-3p
- hsa-miR-6867-5p
- hsa-miR-6796-5p
- hsa-miR-4296
- hsa-miR-5004-3p
- hsa-miR-6078
- hsa-miR-3167
- hsa-miR-3978
- hsa-miR-4322
- hsa-miR-1266-3p
- hsa-miR-1267
- hsa-miR-26b-3p
- hsa-miR-6759-5p
- hsa-miR-574-5p
- hsa-miR-4265
- hsa-miR-5707
- hsa-miR-1290
- hsa-miR-367-5p
- hsa-miR-6793-5p
- hsa-miR-4652-3p
- hsa-miR-629-5p
- hsa-miR-4455
- hsa-miR-5692a
- hsa-miR-32-5p

microRNA set: ANO8
